microRNA set: LIX1
Species: Homo sapiens
Database: miEAA, NPInter mature

microRNAs (12):
hsa-miR-138-1-3p, hsa-miR-141-3p, hsa-miR-200a-3p, hsa-miR-2110, hsa-miR-217-5p, hsa-miR-26a-1-3p, hsa-miR-26a-2-3p, hsa-miR-412-3p, hsa-miR-500a-3p, hsa-miR-579-3p, hsa-miR-647, hsa-miR-656-3p
